Organism: Mus musculus
Source: ChIP-Atlas target genes
Method: ChIP-seq peaks within 1 kb of the transcription start site, averaged over public experiments; at most 1,000 genes are listed

Genes ranked by mean peak score (2):
Pou5f1, Asmt

Factor: Phf20 (PHD finger protein 20)
